# erythrokeratodermia variabilis

Organism: Mus musculus
Source: Rat Genome Database disease ontology annotations
Evidence codes: IAGP association of genotype and phenotype; ISO sequence orthology

A skin disease that is characterized by areas of sharply demarcated, brown hyperkeratosis and has material basis in mutations in genes encoding for connexin channels proteins in the epidermis.

Genes annotated directly (3):
- Gja1 (gap junction protein, alpha 1): ISO PMID:25398053
- Gjb4 (gap junction protein, beta 4): ISO PMID:11017804; ISO PMID:12648223; ISO PMID:23037955
- Gjb3 (gap junction protein, beta 3): IAGP from MouseDO; ISO PMID:10594760; ISO PMID:10798362; 8 more

Further genes annotated to more specific terms (6):
- Nipal4 (NIPA-like domain containing 4)
- Perp (PERP, TP53 apoptosis effector)
- Krt83 (keratin 83)
- Trpm4 (transient receptor potential cation channel, subfamily M, member 4)
- Kdsr (3-ketodihydrosphingosine reductase)
- Ap1s1 (adaptor protein complex AP-1, sigma 1)

Identifier: DOID:0050467
Synonyms: EKV; EKVP; erythro et keratodermia variabilis; erythrokeratodermia figurata variabilis; erythrokeratodermia variabilis et progressiva; Mendes De Costa syndrome
Parent terms: is a monogenic disease; is a keratosis; is a Erythema; is a Genetic Skin Diseases
Child terms with annotated genes: MEDNIK syndrome (1); erythrokeratodermia variabilis et progressiva 2 (1); erythrokeratodermia variabilis et progressiva 3 (1); erythrokeratodermia variabilis et progressiva 4 (1); erythrokeratodermia variabilis et progressiva 5 (1); erythrokeratodermia variabilis et progressiva 6 (1); erythrokeratodermia variabilis et progressiva 1 (3); Erythrokeratodermia Variabilis et Progressiva 7 (1); Erythrokeratodermia Variabilis, Autosomal Recessive (1); Keratoderma Palmoplantaris Transgrediens (1)
